Gene set: Nerve sheath neoplasm
Species: Homo sapiens
Database: Enrichr library Rare Diseases AutoRIF ARCHS4 Predictions
Set type: genes associated with a disease
Resource: https://amp.pharm.mssm.edu/geneshot/

Genes (200):
ABCC1, ABL1, ACIN1, ACTN4, ADAM9, ADIPOR2, AKT1, AKT1S1, ANAPC2, ANKRD52, ANO6, AP3D1, APH1A, APLP2, APP, ARFGAP1, ARHGAP31, ARHGAP35, ARHGEF11, ARHGEF2, ATN1, ATP13A3, ATP1A1, ATRN, ATXN2L,
ATXN7L3, B4GALT5, BAG6, BLTP2, CALR, CAPNS1, CARM1, CCAR2, CD81, CDC42BPB, CDC50A, CENPB, CERS2, CHMP4B, CHPF2, CIC, CLCN7, CLPTM1, CLTC, CLUH, CMTR1, CNOT12, COPG1, CRTAP, CTNNA1,
CTNND1, CYFIP1, DAG1, DDB1, DVL3, DYNC1H1, EIF3B, EIF4G1, EIF4H, EPB41L2, ERF, EXOC7, FAM120A, FAM168B, FBXL19, FLII, FLNA, FUBP3, GAA, GALNT2, GANAB, GCN1, GLUD1, GNA12, GNB1,
GNS, GPR107, GRINA, GTF3C1, HDGF, HDLBP, HIRA, HNRNPL, HNRNPUL1, HTT, HUWE1, IL13RA1, INF2, INPPL1, INTS1, IPO7, ISY1-RAB43, KDM5C, KHNYN, KHSRP, LAMB2, LAMC1, LAMP1, LASP1, LMNA,
LRP1, LRRC59, MAPKAPK2, MGAT1, MGAT4B, MINK1, MLEC, MMP14, MOGS, MPRIP, MYH9, MYO1C, MYO9B, NACC1, NAGLU, NCOR2, NDST1, NECTIN2, NFE2L1, NIBAN2, NOMO1, NOMO2, NOP9, NPLOC4, NUCB1,
OGFR, P4HB, PACSIN2, PFKFB3, PHRF1, PKM, PLCB3, PLEKHM2, PLXNB2, PPARD, PRKCSH, PRPF19, PRPF8, PRRC2A, PSMD3, PTBP1, PTPA, PTPN11, PTPN23, PTTG1IP, PXDC1, RAB35, RAB5C, RAD23B, RRBP1,
RUSF1, SBF1, SCAF1, SDF4, SEC16A, SEC61A1, SELENON, SENP3, SEPTIN9, SH3PXD2B, SLC12A4, SLC39A14, SLC39A7, SLC4A2, SMG5, SNX33, SNX9, SPSB1, SPTBN1, SREBF2, STRN4, SUPT6H, SURF4, SZRD1, TAOK2,
TBC1D9B, TFE3, TGOLN2, TIMP2, TJP2, TM9SF3, TM9SF4, TMBIM1, TMEM63B, TNS3, TPD52L2, TPM4, TRAF7, TRIO, TRIP10, TRIP12, TTYH3, U2AF2, UBE2Z, UBR4, UPF1, WDR1, YKT6, ZC3H7B, ZDHHC5
